# positive regulation of NAD(P)H oxidase activity

Organism: Bos taurus
Source: Gene Ontology annotations
Aspect: biological process
Evidence codes: ISS sequence or structural similarity

Any process that activates or increases the activity of the enzyme NAD(P)H oxidase.

Genes annotated directly (1):
- PARK7 (Parkinsonism associated deglycase): involved in, ISS

Identifier: GO:0033864
Synonyms: up regulation of NAD(P)H oxidase activity; up-regulation of NAD(P)H oxidase activity; upregulation of NAD(P)H oxidase activity
Parent terms: is a positive regulation of oxidoreductase activity
